SYP (Homo sapiens): relations recorded in curated interaction databases

SYP interacts with ALG11 (BioGRID) [PMID 33961781]; AP1G1 (BioGRID/HPRD) [PMID 12498786]; APBB1 (IntAct/BioGRID) [PMID 24284412, 28514442, 33961781]; APP (IntAct) [PMID 32814053]; ARFIP2 (IntAct/BioGRID) [PMID 32296183]; ARL5B (IntAct/BioGRID) [PMID 28514442]; ARV1 (IntAct/BioGRID) [PMID 28514442, 33961781]; ATP9A (IntAct/BioGRID) [PMID 28514442, 33961781]; B3GAT3 (BioGRID) [PMID 33961781]; BSCL2 (BioGRID) [PMID 33961781]; CAND2 (IntAct/BioGRID) [PMID 32296183]; CD160 (IntAct/BioGRID) [PMID 32296183]; CDCA8 (BioGRID) [PMID 26186194]; CFTR (IntAct) [PMID 36012204]; CLN3 (BioGRID) [PMID 33961781]; DGUOK (IntAct/BioGRID) [PMID 26186194, 28514442, 33961781]; DHCR24 (BioGRID) [PMID 33961781]; DHRS13 (BioGRID) [PMID 33961781]; DIABLO (IntAct/BioGRID) [PMID 32296183]; DNAAF2 (BioGRID) [PMID 26186194]; DNAJC11 (BioGRID) [PMID 33961781]; DNAJC5 (IntAct/BioGRID) [PMID 29997244]; DSG4 (BioGRID) [PMID 33961781]; ECPAS (BioGRID) [PMID 33961781]; ETV3 (BioGRID) [PMID 33961781].
SYP interacts with EXT1 (IntAct/BioGRID) [PMID 28514442]; EXTL3 (BioGRID) [PMID 33961781]; FARS2 (IntAct/BioGRID) [PMID 32296183]; FDFT1 (BioGRID) [PMID 33961781]; GAB1 (BioGRID) [PMID 9890893]; GDNF (IntAct/BioGRID) [PMID 32296183]; GK (IntAct/BioGRID) [PMID 28514442, 33961781]; GPAT4 (BioGRID) [PMID 33961781]; GPM6A (BioGRID) [PMID 33961781]; GRB2 (HPRD) [PMID 8547634]; HAS3 (BioGRID) [PMID 33961781]; HAX1 (BioGRID) [PMID 26186194]; HEPHL1 (BioGRID) [PMID 33961781]; HIP1R (BioGRID) [PMID 33961781]; HSFX1 (IntAct/BioGRID) [PMID 32296183]; HSFX2 (IntAct/BioGRID) [PMID 32296183]; HTT (IntAct) [PMID 17500595, 32814053]; JOSD2 (IntAct/BioGRID) [PMID 32296183]; KDELR3 (IntAct/BioGRID) [PMID 28514442]; LAMP2 (IntAct) [PMID 32814053]; LBR (BioGRID) [PMID 33961781]; LNPK (IntAct/BioGRID) [PMID 32296183]; LPAR1 (BioGRID) [PMID 33961781]; LPCAT2 (BioGRID) [PMID 33961781]; LRRC15 (BioGRID) [PMID 33961781].
SYP interacts with MACO1 (BioGRID) [PMID 33961781]; MAOB (BioGRID) [PMID 33961781]; MAPT (IntAct) [PMID 35063084]; MBOAT7 (IntAct/BioGRID) [PMID 28514442]; MIEF1 (IntAct/BioGRID) [PMID 32296183]; MIEF2 (IntAct/BioGRID) [PMID 32296183]; MRM1 (IntAct/BioGRID) [PMID 32296183]; MRRF (IntAct/BioGRID) [PMID 32296183]; MRS2 (IntAct/BioGRID) [PMID 28514442, 33961781]; MTCH1 (BioGRID) [PMID 33961781]; MTERF3 (IntAct/BioGRID) [PMID 32296183]; MTX3 (BioGRID) [PMID 33961781]; MYG1 (IntAct/BioGRID) [PMID 32296183]; NCR1 (BioGRID) [PMID 33961781]; NDRG4 (IntAct/BioGRID) [PMID 32296183]; NDUFAF4 (BioGRID) [PMID 33961781]; NDUFS4 (BioGRID) [PMID 33961781]; NUFIP1 (IntAct/BioGRID) [PMID 26186194, 28514442, 33961781]; PARL (BioGRID) [PMID 33961781]; PBX3 (IntAct/BioGRID) [PMID 32296183]; PITPNC1 (IntAct/BioGRID) [PMID 32296183]; PLIN3 (IntAct/BioGRID) [PMID 32296183]; PNKP (IntAct/BioGRID) [PMID 32296183]; POMGNT1 (BioGRID) [PMID 33961781]; PPIF (IntAct/BioGRID) [PMID 32296183].
SYP interacts with PRNP (BioGRID) [PMID 11032878]; PTCD1 (IntAct/BioGRID) [PMID 32296183]; PTDSS2 (BioGRID) [PMID 33961781]; PTPN9 (IntAct/BioGRID) [PMID 32296183]; PTS (IntAct/BioGRID) [PMID 28514442, 33961781]; RAB26 (BioGRID) [PMID 25643395]; RARS2 (BioGRID) [PMID 33961781]; RBFA (IntAct/BioGRID) [PMID 32296183]; RNASEL (IntAct/BioGRID) [PMID 28514442, 33961781]; S100A3 (BioGRID) [PMID 33961781]; SEC61A2 (BioGRID) [PMID 33961781]; SFXN2 (BioGRID) [PMID 33961781]; SFXN3 (IntAct/BioGRID) [PMID 28514442, 33961781]; SGPP1 (IntAct/BioGRID) [PMID 28514442, 33961781]; SH3GLB1 (IntAct/BioGRID) [PMID 32296183, 32814053]; SIAH1 (BioGRID/HPRD) [PMID 11786535, 25755825]; SIAH2 (HPRD) [PMID 11786535]; SLC20A1 (BioGRID) [PMID 33961781]; SLC20A2 (IntAct/BioGRID) [PMID 28514442, 33961781]; SLC25A15 (BioGRID) [PMID 33961781]; SLC25A16 (IntAct/BioGRID) [PMID 28514442, 33961781]; SLC25A19 (BioGRID) [PMID 33961781]; SLC25A23 (IntAct/BioGRID) [PMID 28514442, 33961781]; SLC27A1 (BioGRID) [PMID 33961781]; SLC27A4 (BioGRID) [PMID 33961781].
SYP interacts with SLC30A10 (BioGRID) [PMID 26728129]; SLC30A3 (BioGRID) [PMID 26728129]; SLC35B2 (IntAct/BioGRID) [PMID 28514442, 33961781]; SLC38A10 (IntAct/BioGRID) [PMID 28514442, 33961781]; SMG9 (IntAct/BioGRID) [PMID 32296183]; SNX1 (IntAct/BioGRID) [PMID 32296183]; SORBS3 (BioGRID) [PMID 18662323]; SPAG9 (IntAct/BioGRID) [PMID 28514442, 33961781]; SPG21 (IntAct/BioGRID) [PMID 32296183]; SPG7 (BioGRID) [PMID 33961781]; SRCIN1 (BioGRID) [PMID 18662323]; SRPRA (BioGRID) [PMID 33961781]; SSX5 (IntAct/BioGRID) [PMID 32296183]; STARD4 (IntAct/BioGRID) [PMID 32296183]; STX1A (BioGRID) [PMID 7553862]; SURF1 (BioGRID) [PMID 33961781]; THAP4 (IntAct/BioGRID) [PMID 32296183]; TMCO1 (BioGRID) [PMID 33961781]; TMEM164 (IntAct/BioGRID) [PMID 28514442]; TMEM183A (IntAct/BioGRID) [PMID 28514442, 33961781]; TMEM184B (BioGRID) [PMID 33961781]; TMEM186 (IntAct/BioGRID) [PMID 28514442]; TMEM87A (IntAct/BioGRID) [PMID 28514442, 33961781]; TMTC4 (IntAct/BioGRID) [PMID 28514442, 33961781]; TSPYL1 (BioGRID) [PMID 33961781].
SYP interacts with TUBB2A (IntAct) [PMID 32814053]; TUFM (IntAct/BioGRID) [PMID 32296183]; VAMP2 (BioGRID/HPRD) [PMID 12485399, 33961781]; VAPA (BioGRID) [PMID 33961781]; VSIG8 (BioGRID) [PMID 33961781]; WDFY2 (IntAct/BioGRID) [PMID 32296183]; WIPI2 (IntAct/BioGRID) [PMID 32296183].